# SNAPC5 (small nuclear RNA activating complex polypeptide 5)

Organism: Homo sapiens
Source: TransmiR v3, ChIP-seq

Level 1: binding at a predicted promoter (3):
- hsa-mir-12136
- hsa-mir-5087
- hsa-mir-6077
